Organism: Mus musculus
Source: Gene Ontology annotations
Aspect: biological process
Evidence codes: IBA biological aspect of ancestor; IDA direct assay; IEA electronic annotation; IMP mutant phenotype; ISO sequence orthology; ISS sequence or structural similarity

Genes annotated directly (8):
- Kcna1 (potassium voltage-gated channel, shaker-related subfamily, member 1): involved in, ISS; ISO
- Gja6 (gap junction protein, alpha 6): involved in, IBA
- Gjb2 (gap junction protein, beta 2): involved in, IEA
- Gja5 (gap junction protein, alpha 5): involved in, ISO; IEA
- Gjb6 (gap junction protein, beta 6): involved in, IEA
- Dbn1 (drebrin 1): acts upstream of or within, IMP PMID:15084279
- Gja1 (gap junction protein, alpha 1): acts upstream of or within, IDA PMID:15084279 | involved in, IBA; IEA; ISO
- Gjc2 (gap junction protein, gamma 2): involved in, IEA; ISO

Further genes annotated to more specific terms (4):
Gjc1, Slc8a1, Gjd3, Tbx5

GO term: cell communication by electrical coupling
The process that mediates signaling interactions between one cell and another cell by transfer of current between their adjacent cytoplasms via intercellular protein channels.
Identifier: GO:0010644
Parent terms: is a cell communication
Child terms with annotated genes: cell communication by electrical coupling involved in cardiac conduction (6)
